Organism: Candida albicans SC5314
Source: Candida Genome Database phenotype annotations

Genes whose perturbation gives this phenotype (5):
- TCA17: null, homozygous diploid, classical genetics PMID:37222596
- CAALFM_C207640WA (uncharacterized protein): null, homozygous diploid, classical genetics PMID:25548150
- YPK1: null, homozygous diploid, classical genetics PMID:37561787
- PAL1: null, homozygous diploid, classical genetics PMID:37998902
- PEP7 (Pep7p): null, heterozygous diploid, classical genetics PMID:17005990

Phenotype: endocytosis: normal
The uptake and delivery of external materials or membrane constituents by the invagination of a small region of the plasma membrane to form a new membrane-bounded vesicle.
